PMC10968558__F6
Homo sapiens, Harmonizome dataset PFOCR Pathway Figure Associations 2024

Oxidative Stress in Spinocerebellar Ataxia Type 3 and Its Attenuation by Herbal Remedies in Traditional Chinese Medicine: A Systematic Review (Pathway Figure Optical Character Recognition, )

Study: PMC10968558
Link: https://pfocr.wikipathways.org/figures/PMC10968558__F6.html
Set type: pathway
Association: protein-pathway associations extracted from figures in published literature
Measurement: association by literature curation

Genes (21):
- HSF1 (heat shock transcription factor 1)
- NQO1 (NAD(P)H quinone dehydrogenase 1)
- HSPA8 (heat shock protein family A (Hsp70) member 8)
- CAT (catalase)
- TP53 (tumor protein p53)
- SOD1 (superoxide dismutase 1)
- SYT1 (synaptotagmin 1)
- HMOX1 (heme oxygenase 1)
- GSTP1 (glutathione S-transferase pi 1)
- BAX (BCL2 associated X, apoptosis regulator)
- ATXN3 (ataxin 3)
- SOD2 (superoxide dismutase 2)
- SOD3 (superoxide dismutase 3)
- GCLC (glutamate-cysteine ligase catalytic subunit)
- PPARGC1A (PPARG coactivator 1 alpha)
- PLCB4 (phospholipase C beta 4)
- CYCS (cytochrome c, somatic)
- NFE2L2 (NFE2 like bZIP transcription factor 2)
- BCL2L1 (BCL2 like 1)
- ITPR1 (inositol 1,4,5-trisphosphate receptor type 1)
- GSTA4 (glutathione S-transferase alpha 4)
